leukocyte migration involved in inflammatory response
Homo sapiens, Gene Ontology annotations

The movement of a leukocyte within or between different tissues and organs of the body contributing to an inflammatory response.

Identifier: GO:0002523
Parent terms: is a leukocyte migration; part of inflammatory response
Child terms with annotated genes: leukocyte chemotaxis involved in inflammatory response (6)
Aspect: biological process
Evidence codes: IBA biological aspect of ancestor; IDA direct assay; IEA electronic annotation; IMP mutant phenotype; ISS sequence or structural similarity; TAS traceable author statement

Genes annotated directly (12):
- CCR6 (C-C motif chemokine receptor 6): involved in, ISS; IEA
- ITGB2 (integrin subunit beta 2): involved in, IEA
- RTN4 (reticulon 4): involved in, ISS
- S100A8 (S100 calcium binding protein A8): involved in, IDA PMID:12626582; IBA
- ELANE (elastase, neutrophil expressed): involved in, IBA; IEA
- SELE (selectin E): involved in, TAS PMID:18029551
- ALOX5 (arachidonate 5-lipoxygenase): involved in, ISS; IEA
- FUT7 (fucosyltransferase 7): involved in, ISS
- ADAM8 (ADAM metallopeptidase domain 8): involved in, ISS
- TBX21 (T-box transcription factor 21): involved in, IEA
- CX3CL1 (C-X3-C motif chemokine ligand 1): involved in, IMP PMID:23125415
- S100A9 (S100 calcium binding protein A9): involved in, IDA PMID:12626582; IBA

Further genes annotated to more specific terms (5):
- FFAR2 (free fatty acid receptor 2)
- MDK (midkine)
- NINJ1 (ninjurin 1)
- PTN (pleiotrophin)
- SLAMF8 (SLAM family member 8)
